Organism: Mus musculus
Source: miEAA, GO Annotations indirect mature

microRNAs (10):
mmu-miR-19b-3p, mmu-miR-301b-3p, mmu-miR-3102-5p, mmu-miR-340-5p, mmu-miR-466d-5p, mmu-miR-466f, mmu-miR-466f-5p, mmu-miR-466i-5p, mmu-miR-466k, mmu-miR-466l-5p

microRNA set: protein O-GlcNAcylation via threonine (GO:0097370)
